Phenotype: impaired hematopoiesis
Species: Mus musculus
Database: Mouse Genome Informatics, Mammalian Phenotype annotations of single-gene genotypes
Description: atypical process of blood cell formation with the result of fewer of these cells being formed
Identifier: MP:0001606
Synonyms: impaired haematopoiesis; reduced haematogenesis; reduced haematopoiesis; reduced haematosis; reduced haemogenesis; reduced haemopoiesis
Parent terms: is a abnormal blood cell morphology/development

Genes whose perturbation gives this phenotype (57):
- Rel (Rel proto-oncogene, NFKB subunit): Rel<M1Btlr>/Rel<M1Btlr>; Rel<M1Btlr>/Rel<+>
- Rac2 (Rac family small GTPase 2): Rac2<m3Btlr>/Rac2<m3Btlr>; Rac2<m3Btlr>/Rac2<+>
- Itgam (integrin alpha M): Itgam<m1Btlr>/Itgam<m1Btlr>; Itgam<m1Btlr>/Itgam<+>
- Kdr (kinase insert domain protein receptor): Kdr<tm1.1Msh>/Kdr<tm1.1Msh> PMID:15644447; Kdr<tm1Jrt>/Kdr<tm1Jrt> PMID:15644447
- Atf4 (activating transcription factor 4): Atf4<tm1Tow>/Atf4<tm1Tow> PMID:11806972
- Son (Son DNA binding protein): Son<em1.1Bcgen>/Son<+> PMID:38290089
- Asxl1 (ASXL transcriptional regulator 1): Asxl1<tm1.1Mjxu>/Asxl1<tm1.1Mjxu> PMID:24255920
- Zfpm1 (zinc finger protein, multitype 1): Zfpm1<tm1Sho>/Zfpm1<tm1Sho> PMID:9553047; Zfpm1<tm2Sho>/Zfpm1<tm2Sho> PMID:9553047
- Pbx1 (pre B cell leukemia homeobox 1): Pbx1<tm1Mlc>/Pbx1<tm1Mlc> PMID:11468159
- Jak2 (Janus kinase 2): Jak2<tm1Kpf>/Jak2<tm1Kpf> PMID:9590174
- Fnip1 (folliculin interacting protein 1): Fnip1<m1Btlr>/Fnip1<m1Btlr> PMID:27303042
- Pik3cd (phosphatidylinositol-4,5-bisphosphate 3-kinase catalytic subunit delta): Pik3cd<m2Btlr>/Pik3cd<m2Btlr>; Pik3cd<m2Btlr>/Pik3cd<+>
- Phc1 (polyhomeotic 1): Phc1<tm1Os>/Phc1<tm1Os> PMID:11901201
- Cbfb (core binding factor beta): Cbfb<tm1Spe>/Cbfb<tm1Spe> PMID:8929538; Cbfb<tm1Ppl>/Cbfb<+> PMID:8929537; Cbfb<tm5Ppl>/Cbfb<tm5Ppl> PMID:23152542; 1 more
- Phf19 (PHD finger protein 19): Phf19<tm1.1Ldc>/Phf19<tm1.1Ldc> PMID:32821835
- Arnt (aryl hydrocarbon receptor nuclear translocator): Arnt<tm1Mcs>/Arnt<tm1Mcs> PMID:10521392
- Rplp1 (ribosomal protein lateral stalk subunit P1): Rplp1<tm1.1Melt>/Rplp1<tm1.2Melt> PMID:24959908
- Epor (erythropoietin receptor): Epor<tm1Lizon>/Epor<tm1Lizon> PMID:8799165
- Klf2 (Kruppel-like transcription factor 2 (lung)): Klf2<tm1Ling>/Klf2<tm1Ling> PMID:9859212
- Gata2 (GATA binding protein 2): Gata2<tm1Sho>/Gata2<tm1Sho> PMID:8078582
- Jak3 (Janus kinase 3): Jak3<m3Btlr>/Jak3<m3Btlr>
- Tap1 (transporter 1, ATP-binding cassette, sub-family B (MDR/TAP)): Tap1<m2Btlr>/Tap1<m2Btlr>
- Crebbp (CREB binding protein): Crebbp<Gt(U-San)112Imeg>/Crebbp<Gt(U-San)112Imeg> PMID:10216070; Crebbp<tm1Sis>/Crebbp<tm1Sis> PMID:10906457
- Fli1 (Fli1 proto-oncogene, ETS transcription factor): Fli1<tm1Dkw>/Fli1<tm1Dkw> PMID:10891501
- Adar (adenosine deaminase, RNA-specific): Adar<tm1Phs>/Adar<tm1Phs> PMID:14615479; Adar<tm2Phs>/Adar<tm2Phs> PMID:14615479
- Dock2 (dedicator of cyto-kinesis 2): Dock2<m5Btlr>/Dock2<m5Btlr>; Dock2<m5Btlr>/Dock2<+>
- Runx1 (runt related transcription factor 1): Runx1<tm1Spe>/Runx1<tm1Spe> PMID:8622955; Runx1<tm1Dez>/Runx1<+> PMID:9054947; Runx1<tm1Medv>/Runx1<tm1Medv> PMID:16496309; 1 more
- Itgax (integrin alpha X): Itgax<M1Btlr>/Itgax<M1Btlr>; Itgax<M1Btlr>/Itgax<+>
- Bloc1s2 (biogenesis of lysosomal organelles complex-1, subunit 2): Bloc1s2<tm1Wli>/Bloc1s2<tm1Wli> PMID:27719760
- Hhex (hematopoietically expressed homeobox): Hhex<tm1Ngu>/Hhex<tm1Ngu> PMID:11027604
- Brca2 (breast cancer 2, early onset): Brca2<tm1Kamc>/Brca2<tm1Kamc> PMID:16859999
- Dck (deoxycytidine kinase): Dck<m1Btlr>/Dck<m1Btlr>; Dck<m1Btlr>/Dck<+>
- Slc19a1 (solute carrier family 19 (folate transporter), member 1): Slc19a1<tm1Gold>/Slc19a1<tm1Gold> PMID:11266438
- Slc48a1 (solute carrier family 48 (heme transporter), member 1): Slc48a1<em1Ih>/Slc48a1<em1Ih> PMID:31571584
- Hlx (H2.0-like homeobox): Hlx<tm1Rph>/Hlx<tm1Rph> PMID:8557196
- Lyn (Lyn proto-oncogene, Src family tyrosine kinase): Lyn<M3Btlr>/Lyn<M3Btlr>; Lyn<M3Btlr>/Lyn<+>
- Meis1 (Meis homeobox 1): Meis1<tm1Mtor>/Meis1<tm1Mtor> PMID:15882575
- Klf1 (Kruppel-like transcription factor 1 (erythroid)): Klf1<tm1Nimr>/Klf1<tm1Nimr> PMID:7753194; Klf1<Nan>/Klf1<Nan>
- Themis (thymocyte selection associated): Themis<m2Btlr>/Themis<m2Btlr>
- Ifngr1 (interferon gamma receptor 1): Ifngr1<m1Btlr>/Ifngr1<m1Btlr>
- Pdcd10 (programmed cell death 10): Pdcd10<tm1.1Wami>/Pdcd10<tm1.1Wami> PMID:20371769
- Ifng (interferon gamma): Ifng<tm1.1Hayg>/Ifng<tm1.1Hayg> PMID:25342713
- Rad50 (RAD50 double strand break repair protein): Rad50<tm2Jpt>/Rad50<tm2Jpt> PMID:12208847; Rad50<tm4.1Jpt>/Rad50<+> PMID:24532689
- Brd1 (bromodomain containing 1): Brd1<tm1Hko>/Brd1<tm1Hko> PMID:21753189
- Ctc1 (CTS telomere maintenance complex component 1): Ctc1<tm1.1Schg>/Ctc1<tm1.1Schg> PMID:22531781
- Gata1 (GATA binding protein 1): Gata1<tm9Sho>/Y PMID:16107690
- Nprl2 (NPR2 like, GATOR1 complex subunit): Nprl2<tm1.2Bpt>/Nprl2<tm1.2Bpt> PMID:26166573
- Ccr1 (C-C motif chemokine receptor 1): Ccr1<tm1Gao>/Ccr1<tm1Gao> PMID:9166425
- Xpa (xeroderma pigmentosum, complementation group A): Xpa<tm1Hvs>/Xpa<tm1Hvs> PMID:7675086
- Mmp9 (matrix metallopeptidase 9): Mmp9<tm1Tvu>/Mmp9<tm1Tvu> PMID:12062105
- Casp8 (caspase 8): Casp8<kuche>/Casp8<kuche>
- Gjc1 (gap junction protein, gamma 1): Gjc1<tm2.1Kni>/Gjc1<tm2.1Kni> PMID:14681043
- Tnrc6a (trinucleotide repeat containing 6a): Tnrc6a<Gt(XE786)Byg>/Tnrc6a<Gt(XE786)Byg> PMID:22187428
- f: f/f PMID:1276083
- Xbp1 (X-box binding protein 1): Xbp1<tm1Glm>/Xbp1<tm1Glm> PMID:10652269
- Crlf1 (cytokine receptor-like factor 1): Crlf1<tm1Wsa>/Crlf1<tm1Wsa> PMID:10359701
- Zap70 (zeta-chain (TCR) associated protein kinase): Zap70<m4Btlr>/Zap70<m4Btlr>
